Organism: Homo sapiens
Source: Harmonizome dataset Pathway Commons Protein-Protein Interactions
Set type: interacting protein
Association: protein-protein associations from low-throughput or high-throughput protein-protein interaction data
Measurement: association by data aggregation

Genes (2):
- SRGAP2 (SLIT-ROBO Rho GTPase activating protein 2)
- UBC (ubiquitin C)

Set: SRGAP2C
SLIT-ROBO Rho GTPase activating protein 2C. This locus encodes a member of the SLIT-ROBO Rho GTPase activating protein family. This human-specific locus resulted from segmental duplication of the SLIT-ROBO Rho GTPase activating protein 2B locus. The encoded protein lacks the GTPase activating protein domain compared to proteins encoded by SLIT-ROBO Rho GTPase activating protein 2, and acts antagonistically to these proteins in cortical neuron development. [provided by RefSeq, Dec 2012] (NCBI Entrez Gene Database, 653464)
Link: http://www.ncbi.nlm.nih.gov/gene/653464
